bilateral parasagittal parieto-occipital polymicrogyria
Xenopus tropicalis, Alliance of Genome Resources disease annotations

A polymicrogyria that is characterized by bilateral malformation of cortical development, centered around the parasagittal and mesial aspects of the parietooccipital cortex and that has material basis in homozygous mutation in the FIG4 gene on chromosome 6q21.

Identifier: DOID:0080923
Synonyms: BTOP; Polymicrogyria, Bilateral Occipital; POLYMICROGYRIA, BILATERAL TEMPOROOCCIPITAL
Parent terms: is a autosomal recessive disease; is a polymicrogyria
Evidence codes: IEA electronic annotation

Associated genes (1):
- fig4 (FIG4 phosphoinositide 5-phosphatase): implicated via orthology, IEA based on FIG4 (Hsa), FIG4 (Sce)
